hsa-miR-561
Homo sapiens, Harmonizome dataset TargetScan Predicted Conserved microRNA Targets

microRNA 561. microRNAs (miRNAs) are short (20-24 nt) non-coding RNAs that are involved in post-transcriptional regulation of gene expression in multicellular organisms by affecting both the stability and translation of mRNAs. miRNAs are transcribed by RNA polymerase II as part of capped and polyadenylated primary transcripts (pri-miRNAs) that can be either protein-coding or non-coding. The primary transcript is cleaved by the Drosha ribonuclease III enzyme to produce an approximately 70-nt stem-loop precursor miRNA (pre-miRNA), which is further cleaved by the cytoplasmic Dicer ribonuclease to generate the mature miRNA and antisense miRNA star (miRNA*) products. The mature miRNA is incorporated into a RNA-induced silencing complex (RISC), which recognizes target mRNAs through imperfect base pairing with the miRNA and most commonly results in translational inhibition or destabilization of the target mRNA. The RefSeq represents the predicted microRNA stem-loop. [provided by RefSeq, Sep 2009] (NCBI Entrez Gene Database, 693146)

Link: http://www.targetscan.org/cgi-bin/targetscan/vert_70/targetscan.cgi?mirg=hsa-miR-561
Set type: microRNA
Association: target gene-microRNA associations predicted using conserved miRNA seed sequences
Measurement: association by computational motif search

Genes (778):
BCO1, CACNG7, NRG1, BHLHE41, GLS2, TXNDC12, H1-0, MSH6, SOCS1, KLHL14, SCYL2, HSD11B1, SETD1A, MYL12A, SIX4, VMP1, BLCAP, SPOCK2, LINC02903, UBE2D3, DDHD2, CACNA1E, ATP8A1, ZFPM2, TEX14,
SPEN, EIF2AK3, CCDC107, DLGAP1, OMG, PRDM8, SLC35A1, SFRP2, SORBS1, ZBTB44, RHBDL2, ANKRD27, POLR2H, CUL2, TCL1B, FBH1, TAF8, PRRG4, ATP5MC3, SDK2, WDR43, ARIH1, YY1, PLP1, TJP1,
WIPF3, BIRC3, SERF1A, SERF1B, PAPPA, SH2D3C, ST13, DNAJC25, PAIP1, SLC6A6, EXT1, KLF8, RINT1, C8orf82, EBF1, CACNA1B, NKX3-2, MSRB2, APC, RRAGB, UBE2O, VRK1, UCHL1, SON, GSK3B,
PBX3, DNAJB9, ERCC6, GATAD2B, ID3, GIMAP4, CTNNB1, SLC39A10, KCTD3, PLEKHA4, ELAVL2, ZFAND6, TMEM108, RANBP3, EMC4, IRS2, KCNN2, ZNF713, CCDC92, KIF5C, ATXN2, CASK, RAD54L, CPEB4, CUL4B,
MLLT1, MID1IP1, TTC28, SSH1, TAF10, CNPY4, HDX, AREG, SLC25A15, ARRDC3, RBM43, BCL2L11, SAXO6, SPRY1, ZSCAN23, USF3, SLC18A2, CCP110, ASCL1, PPP1R16B, EPS15, SORL1, PPM1B, MAP3K21, MARF1,
MAGT1, PSD3, SEC61A2, HLF, HOXA5, KCTD18, ATG14, S100A2, PPM1D, MARS2, MOB1A, QRICH1, MEGF10, LIPA, SMPD3, RNF180, ADGRB3, ZDHHC3, DZIP1, SNRPG, CEBPB, ELAVL4, RBM48, PLK2, USP15,
CHD7, EYA4, KHDRBS3, EEF1AKMT2, NIPBL, SENP3, UBE2H, MZT1, PKIG, ERGIC2, ZC3H12C, EIF5A2, PAK2, UQCC1, SCAF4, SCML4, CCDC191, TOB2, C15orf61, HOXB3, GPR137B, ATG4A, PLSCR3, CSTF2, ABCC9,
TNRC18, TMA7, POU4F2, SSR3, RBBP6, SELENOT, ZFHX4, TVP23C, PRKX, SINHCAF, SIX3, CORO7, TM4SF1, BTBD7, BIRC6, FZD1, LDB2, HMG20A, SNRPB2, TUT4, CDCA4, NEXMIF, SERPINH1, BRSK2, AFDN,
CACNG2, COA5, TENT4A, SOX5, ATP11C, HEPACAM, PDP1, HMGCS1, TENM4, TP63, DPY19L1, ZCCHC3, COL6A3, FBXO32, CDC50B, MAP7D3, DNMT3B, DCUN1D1, ZFP30, MED14, ALPL, FAM53C, SLC71A2, MIR1915HG, VPS37C,
ETNK1, ID2, PAX6, ZPBP2, IQSEC1, UNK, LRRTM3, FOXO4, IGDCC3, MOSMO, POGK, CNTLN, DSP, BLMH, ZBTB39, NUP50, ADGRL2, TBX3, SUZ12, FYTTD1, RBM23, NR4A2, PPA2, NKD1, MFSD1,
FAT4, WDR26, ARHGEF3, KLF13, KPNA4, ZC3H12B, SLC4A4, DIAPH2, NLGN4Y, PIK3CA, SUDS3, NRXN2, TRAPPC1, NADK, NLGN4X, VAPB, BRD3, NCAM1, ELAVL1, NUCKS1, SIRPA, TSC22D3, CAST, ZBTB18, SOX4,
UBE2I, KMT5A, CNOT7, ERF, SDC2, LRFN1, DAZAP1, CALM2, CHAC1, KHSRP, HTR2C, RALGAPB, GNAI2, FBXO8, ASH1L, MXRA7, ZEB2, FNDC3A, EXPH5, UNC5C, POSTN, ITGB3BP, ATP10D, SEZ6L, ZFAND5,
LMX1A, PCNX1, GTF2H2, ANP32E, ZDHHC1, HMGXB4, NUP43, NR2F2, TRPC4AP, FMR1, NKRF, ABHD13, RRAGD, OSER1, TNFRSF12A, PRKRA, RAB3GAP2, SGCD, APLF, SOX9, LMNB2, SRSF10, NPTN, PFN2, ARLN,
MYCN, GMFB, ZBTB8A, BPTF, SNX30, PABPC1, JADE1, CIT, GALNT7, NWD2, NKX3-1, ARMC8, KCNK15, TRIM35, TEAD1, CEP135, MARCKS, WNK3, SLC38A1, COG2, PLPP3, CACNA2D2, AFTPH, PROSER1, LMLN,
HK1, PFN1, SERINC5, VIRMA, AGO1, ILF3, SMU1, RASAL2, LRATD2, METTL9, NAMPT, SMAP2, SOCS6, KBTBD4, SPCS3, TRIM2, TMEM196, HNRNPH3, DNAJC7, SAMD12, GALNT2, SERBP1, TSC22D2, TP53, YLPM1,
PHLDA1, RPS10-NUDT3, ERCC8, MYO1D, RAB2A, SOX8, CTBP2, ATOH7, RPE, MMD, NUDT3, LRP2BP, SPAG9, BCLAF3, MS4A2, GPR180, CALU, ABCA1, GOLT1B, HAPSTR1, KDM6A, PPP1R8, DLD, RORA, HELZ,
BRAP, APPBP2, ACMSD, ZFAND3, MATN3, SOX2, NUS1, ATXN7L2, ECM2, MED17, PRRC2C, NSMAF, RSU1, NSD1, SDC1, SLC12A1, YTHDF3, KRT33B, ZNF770, CRHBP, DCAF7, GRIA2, GEMIN8, PTPRD, KCNQ3,
FAM120C, UBR2, INPP5B, TMEM151B, SMAD5, MPC2, RFXAP, AKT1, ZNF777, TMEM120A, IKZF2, CECR2, STX16, ZCCHC14, NCBP1, MAGI2, SMARCA5, STK38L, NDFIP2, ZXDC, TARS3, LUZP2, NETO2, ARMC10, HNRNPA3,
HOOK3, SPRED1, YPEL4, MCMBP, ARL14, BRD1, ZNF503, ATAD1, PLXNA2, SPATS2L, MPRIP, EPAS1, SATB2, TSPAN13, RC3H1, TMED7, SOCS3, ROBO1, UBE2G1, CDC73, INSIG2, MAML1, STAG1, ELL2, GTF2E1,
LRP1B, HEPACAM2, ZNF385C, ATP13A3, ARL5A, STK35, CORO2A, RCN2, ANKRD12, SLMAP, CNNM4, UBE2W, KIT, CCDC80, NNT, GATAD1, CNBP, TIA1, GNAI3, MAP2, CELF4, CD24, ERP44, NFIB, CHEK1,
CASP7, ANKFY1, FAM76A, PIP4K2C, RAP2B, UBAP2L, SLC8A2, FGF12, GRIA4, CPSF6, CA8, FRAT2, CDC25A, HIPK1, LSM12, RFTN2, HCFC2, FXR1, EBF3, PMEPA1, PTEN, TPM3, ALCAM, HMGN5, TWF1,
RCC2, NPAS4, TOR1A, DENND10, SREBF1, NRK, GOLGA3, PIK3CD, SURF4, ZNF280D, CCDC85A, FOXP1, CASKIN1, SPAST, WDHD1, POU3F1, CELF1, RAB5B, DAZL, TUBD1, ADAMTS6, OGN, PPP2R5E, DENR, KMT2C,
MEF2A, AGFG1, ZEB1, CCNT2, NRP1, GJC1, NEURL1, F3, USP25, MTDH, TRIM44, MAT2B, MICU3, PDE10A, ARFRP1, NIT1, DAB2, MIER1, STRN3, CDK17, MTURN, HIPK2, PRKD3, COX11, MEX3A,
DCAF12, EIF4G3, SEPTIN7, MBNL2, RAB11FIP2, MTMR10, THUMPD3, PHKB, DDX3X, BET1, CPEB3, LOC100506422, PHF21A, CUX1, NCOR1, RPS6KB1, NOL4L, ZFP36L1, GYPA, BAZ2B, STEAP4, MAPK1IP1L, MRPS16, SENP1, GIGYF2,
PCDH10, USP13, UBE2Q1, FGF7, ERCC4, ICA1L, ARHGEF12, SKP1, ZFY, DDX3Y, GXYLT1, UQCRB, TENT4B, SOX6, AMMECR1, PKIA, KCNH1, EXD2, CYB5R3, BCL11A, VASH2, MAFG, GFPT1, AFG2A, SCAMP1,
HSDL1, BRWD3, BCR, XRN1, SNX18, FHDC1, BAZ2A, PAM, PPP3R1, ENOSF1, CNOT6L, RMND5A, USP47, DCAF17, ANP32A, SMAD4, SBNO1, ATP6V0A2, RNF141, ZHX3, RIC8B, GIPC2, RNF41, NCOA7, NUFIP2,
MTMR2, KPNA1, FAR1, TSHZ2, CHIC1, MAFB, XK, ESRRG, IPMK, SHANK2, FGF9, GAB1, HIGD1A, CDH8, FOXN3, SOX1, MTMR7, HMGN2, FOXF1, CBX5, PLAGL2, PRKCA, LMAN1, ABCA5, FOXP4,
PDE7B, ZKSCAN3, SYNGAP1, LMBR1, BSN, FAM78A, INO80D, SPRY3, N4BP2, MAP3K2, NR1D2, ANKRD13C, CNTN2, CBFA2T3, FAT3, KITLG, ZFHX3, FAM110B, ARID4A, LINC02872, SYT6, RHOQ, ONECUT2, PHIP, ARK2C,
EML4, NACC2, RUNX1T1, CRIM1, ZBTB41, TNRC6B, PARVA, MAP2K7, MINDY2, PCGF3, ANTXR2, GRSF1, CAMTA1, PPP1CB, NFIA, RTKN2, LRATD1, MAP3K13, ZDHHC23, GID4, LIN54, ZBTB43, TMEM178B, SAMTOR, CELF2,
CD84, CPEB2, KCTD10, RPS6KA6, GDAP2, CTSS, LPP, MXD1, PHF14, CDK19, TRPS1, FOXP2, MRPL30, PAPOLG, FECH, MCTP2, ADARB2, SHC3, UBE2K, DYRK2, MCTS1, DDHD1, CREB1, DNAL1, ITPR2,
ATXN3, TLL1, SH3PXD2A, ARHGAP5, CADM1, PDE4D, C17orf75, NIPAL3, SLITRK4, DPY19L3, TNKS, PRKCE, SNX27, VPS13C, HS2ST1, PGM3, DGKE, FLI1, BNC2, SPIRE1, EEF2K, USP46, WDR37, TMEM120B, ZNF652,
ANKRD28, CASP10, UBN2
